cardiac muscle thin filament assembly
Rattus norvegicus, Gene Ontology annotations

The aggregation, arrangement and bonding together of proteins to form the actin-based thin filaments of myofibrils in cardiac muscle.

Identifier: GO:0071691
Parent terms: is a actin filament organization; part of cardiac myofibril assembly
Aspect: biological process
Evidence codes: IBA biological aspect of ancestor; IEA electronic annotation; ISO sequence orthology; ISS sequence or structural similarity

Genes annotated directly (2):
- Nrap (nebulin-related anchoring protein): involved in, IBA
- Nebl (nebulette): involved in, ISS; IBA; IEA; ISO
